Drug targets in DrugBank (Homo sapiens), drug, status and target genes

THIOPHENE-2,5-DISULFONIC ACID 2-AMIDE-5-(4-METHYL-BENZYLAMIDE) (experimental): CA2
Tioxolone (experimental): CA2
Urea (approved): CA2, CTNNB1, ARG1
p-Hydroxymercuribenzoic acid (experimental): CA2
trans-2-hydroxycinnamic acid (experimental): CA2, CA1
Valdecoxib (approved, withdrawn): CA3, CA2, PTGS2
Brinzolamide (approved): CA4, CA5A, CA3, CA2, CA1
Diclofenamide (approved): CA4, CA3, CA7, CA2, CA1
Dorzolamide (approved): CA4, CA3, CA2, CA1
Ethoxzolamide (withdrawn): CA4, CA3, CA7, CA2, CA1
Methazolamide (approved): CA4, CA3, CA7, CA2, CA1
Methyclothiazide (withdrawn): CA4, CA2, SLC12A1, CA1
Phenylboronic acid (experimental): CA4, CA2, CA1
Sodium carbonate (approved): CA4, CA9, CA2, CA1
Sodium citrate (approved): CA4
Sodium phosphate, dibasic (approved): CA4
Topiramate (approved): CA4, SCN1A, CACNA1E, CA3, GRIK1, CA2, CACNA1C, GABRA1, CA1
Trichlormethiazide (approved): CA4, ATP1A1, SLC12A3, CA2, SLC12A1, CA1
5-amino-1,3,4-thiadiazole-2-thiol (status not stated): CA9, CA2, CA1
DTP-348 (status not stated): CA9
Girentuximab (status not stated): CA9, IL2
Indisulam (status not stated): CA9
N-[4-(AMINOSULFONYL)PHENYL]-2-MERCAPTOBENZAMIDE (experimental): CA9, CA2, CA1
Amlodipine (approved): CACNA1B, CACNA1I, CACNA2D1, CACNA2D3, CACNA1C, CACNB1, SMPD1, CA1
Benidipine (experimental): CACNA1B, CACNA1G, CACNA1C
CNV-2197944 (status not stated): CACNA1B
Cilnidipine (status not stated): CACNA1B, CACNA1C
Contulakin-G (status not stated): CACNA1B
Hesperidin (approved): CACNA1B, AURKB
Levetiracetam (approved): CACNA1B, SV2A, HTR3A
Lomerizine (experimental): CACNA1B, SCN5A, ABCB1
Priralfinamide (status not stated): CACNA1B
Seletracetam (status not stated): CACNA1B, GLRA1, SV2A
Verapamil (approved): CACNA1B, ADRA1D, SLC6A4, ADRA1B, CACNA1G, ABCB1, ADRA1A, KCNH2, KCNJ11, CACNG1, CACNA1H, CACNA1C, CACNA1A
Ziconotide (approved): CACNA1B, CACNA1A
Lacidipine (approved): CACNA1C
Magnesium sulfate (approved): CACNA1C
Cinnarizine (approved): CACNA1F, DRD2, CACNA1H, DRD1, CACNA1G, CHRM1, CACNA1I, CACNA1D, CACNA1C, CACNA1S, HRH1
Clevidipine (approved): CACNA1F, CACNA1D, CACNA1C, CACNA1S
Ethosuximide (approved): CACNA1G
